Relations of Homo sapiens SNORA40 in curated interaction databases, through Pathway Commons

SNORA40 interacts with RNA18S5 (IntAct) [PMID 27184079]; RNA28S5 (IntAct) [PMID 27184079]; VIRMA (BioGRID) [PMID 29507755].